Organism: Candida parapsilosis CDC317
Source: Gene Ontology annotations
Aspect: molecular function
Evidence codes: IEA electronic annotation

Genes annotated directly: enables, IEA (4):
- CPAR2_209220
- CPAR2_106310
- CPAR2_209330 (uncharacterized protein)
- CPAR2_205730 (fructose-2,6-bisphosphatase)

GO term: 6-phosphofructo-2-kinase activity
Catalysis of the reaction: beta-D-fructose 6-phosphate + ATP = beta-D-fructose 2,6-bisphosphate + ADP + 2 H+.
Identifier: GO:0003873
Parent terms: is a phosphofructokinase activity
